pericentric heterochromatin
Homo sapiens, Gene Ontology annotations

Heterochromatin that is located adjacent to the CENP-A rich centromere 'central core' and characterized by methylated H3 histone at lysine 9 (H3K9me2/H3K9me3).

Identifier: GO:0005721
Synonyms: centric heterochromatin; centromeric heterochromatin
Parent terms: is a heterochromatin; part of chromosome, centromeric region
Aspect: cellular component
Evidence codes: EXP inferred from experiment; IBA biological aspect of ancestor; IDA direct assay; IEA electronic annotation; ISS sequence or structural similarity; NAS non-traceable author statement

Genes annotated directly (22):
- ATRX (ATRX chromatin remodeler): is active in, IBA | located in, ISS (existence overlaps mitotic interphase); IEA
- SIRT6 (sirtuin 6): is active in, IDA PMID:27043296
- SUV39H1 (SUV39H1 histone lysine methyltransferase): is active in, IDA PMID:40440427; IDA PMID:41094145 | located in, IEA
- SNAI1 (snail family transcriptional repressor 1): located in, IDA PMID:24239292; IEA
- UHRF2 (ubiquitin like with PHD and ring finger domains 2): located in, IDA PMID:27129234
- KMT5C (lysine methyltransferase 5C): located in, IDA PMID:19486527
- LRWD1 (leucine rich repeats and WD repeat domain containing 1): located in, IDA PMID:20932478
- NCAPD3 (non-SMC condensin II complex subunit D3): located in, IDA PMID:20551165
- IKZF1 (IKAROS family zinc finger 1): located in, IDA PMID:21548011
- FLYWCH1 (FLYWCH-type zinc finger 1): located in, IDA PMID:34408139
- MACROH2A1 (macroH2A.1 histone): located in, IDA PMID:19486527
- SUV39H2 (SUV39H2 histone lysine methyltransferase): is active in, IDA PMID:41094145 | located in, IEA
- CENPC (centromere protein C): located in, IDA PMID:21529714; IEA
- ZNF618 (zinc finger protein 618): located in, IDA PMID:27129234
- HELLS (helicase, lymphoid specific): is active in, IBA | located in, IDA PMID:31802118; ISS; IEA
- CBX3 (chromobox 3): is active in, IBA | located in, ISS
- INCENP (inner centromere protein): located in, IDA PMID:9864353
- CBX1 (chromobox 1): is active in, IDA PMID:41094145; IBA
- BAZ1A (bromodomain adjacent to zinc finger domain 1A): located in, EXP PMID:12434153; IEA
- G2E3 (G2/M-phase specific E3 ubiquitin protein ligase): is active in, IDA PMID:41094145
- CBX5 (chromobox 5): is active in, IBA | located in, NAS PMID:16177824; ISS; IEA
- SMARCA5 (SNF2 related chromatin remodeling ATPase 5): located in, EXP PMID:12434153; IEA

Genes annotated directly: located in, IEA (12):
CHRAC1, ESCO2, EZH2, CENPB, ZNF512, KDM4D, KDM4A, CENPA, DNMT1, BAZ1B, KDM4C, CFDP1

Complexes and other annotated entities (1):
- ACF chromatin remodeling complex: located in, EXP PMID:12434153
